voltage-gated calcium channel activity involved SA node cell action potential
Macaca mulatta, Gene Ontology annotations

Enables the transmembrane transfer of a calcium ion by a voltage-gated channel across the plasma membrane of an SA node cardiac muscle cell that contributes to the depolarization phase of an action potential. A voltage-gated channel is a channel whose open state is dependent on the voltage across the membrane in which it is embedded.

Identifier: GO:0086059
Synonyms: voltage-gated calcium channel activity involved in SA node cardiac muscle cell action potential; voltage-gated calcium channel activity involved in SAN cardiac muscle cell action potential; voltage-gated calcium channel activity involved in sinoatrial node cardiac muscle cell action potential
Parent terms: is a voltage-gated calcium channel activity involved in cardiac muscle cell action potential
Aspect: molecular function
Evidence codes: IEA electronic annotation

Genes annotated directly (1):
- CACNA1D (calcium voltage-gated channel subunit alpha1 D): enables, IEA
